# PRRX1 (paired related homeobox 1)

Organism: Homo sapiens
Source: ChEA3, Enrichr query co-occurrence library
Content: the 300 genes that most often appear with the factor in gene lists submitted for enrichment analysis

Co-occurring genes (299):
COL3A1, COL1A2, COL1A1, DDR2, COL6A3, FBN1, COL5A2, CDH11, VCAN, FN1, DCN, COL5A1, THBS2, PDGFRA, POSTN, PXDN, COL12A1, LUM, TNC, LOX, IGFBP5, CCDC80, SPARC, TIMP3, CXCL12,
FSTL1, BGN, COL6A2, COL4A1, MMP2, COL6A1, PDGFRB, THBS1, EMP1, LOXL2, PCOLCE, SULF1, ACTA2, CYP1B1, TGFBI, DLEC1, SERPINF1, CCN2, CALD1, COL8A1, CCN1, VIM, AEBP1, FBLN2, MGP,
GJA1, HTRA1, IGFBP3, TAGLN, LAMA4, ADAM12, NID1, DPYSL3, CAV1, SERPINE1, COLEC12, LPAR1, OLFML3, LOXL1, COL4A2, ANGPTL2, ADAMTS1, CD44, VCAM1, IGFBP7, OLFML2B, TGFB2, IGFBP4, AXL, EFEMP1,
PXMP2, CTHRC1, WNT5A, PLPP3, MYL9, SFRP2, FAP, EBF1, EGR1, GREM1, CTSK, SERPINH1, EDNRA, GAS1, DAB2, CXCL10, MRC2, COL11A1, ANTXR1, FGFR1, INHBA, SERPINE2, DCLK1, COL16A1, LTBP1,
COL15A1, ANXA1, LGALS1, CD248, SFRP1, SOX9, SLIT2, BHLHE40, CAVIN1, FLRT2, CFH, ZEB2, FBLN5, SNAI2, THY1, HAS2, CCL2, CXXC1, PRSS23, LTBP3, ADAMTS2, TIMP2, PTGS2, NID2, NRP1,
GPNMB, CCND2, FST, GEM, MMP14, COL14A1, SLIT1, GASK1B, TWIST1, ID3, PALLD, AURKB, PCDH18, TINAGL1, MXRA8, LHFPL6, MYLK, TMEM119, NT5E, TIMP1, FBLN1, PLAT, ISLR, TGFBR2, OSMR,
IGF1, PLAU, TNS1, SERPINB8, PDGFC, DKK3, TPM1, MFAP4, MYOF, GSN, MFAP5, LRIG1, ADAMTS5, RBMS3, RUNX1, BICC1, NFIB, SDC2, FLNC, NNMT, GFPT2, TCF7L2, PTX3, MEF2C, AHNAK,
NR2F2, PLOD2, EGR2, ASPN, NCOA3, PCDH7, NIBAN1, RHOJ, S100A4, FOS, BNC2, ITGA11, NTRK2, CCND1, SEMA3C, WWTR1, PDPN, PTN, PAPPA, TNFAIP6, TGM2, AKAP12, ITGA5, VGLL3, CNTN1,
MFAP2, EPAS1, PDZRN3, LAMC1, ETS1, DPYSL2, TGFB3, ABI3BP, ZCCHC24, CCN4, EMILIN1, OSER1, GPC6, NELL2, ADAM19, SMOC2, SGK1, PCDHB16, TM4SF1, AQP1, PTP4A3, SSPN, MME, RGS4, SERPING1,
KLF4, ANXA2, EDNRB, ABCA1, CXCL14, HMCN1, EGFR, TGFB1I1, OGN, SRPX, EPHA3, DPT, NFIA, CLMP, IL1R1, MAF, S1PR1, JUN, MSRB3, LPL, CPA4, TGFBR3, CRISPLD2, TPM2, SPARCL1,
EMP3, SCARA3, S100A6, IFITM3, RND3, SULF2, FGF7, PDGFRL, PRELP, ANGPT1, HOOK2, C1D, S1PR3, ERLN, CD34, GLI3, C3, NES, ZFHX4, FHL2, FBN2, PMEPA1, ADGRA2, MEIS2, MAFB,
GNG11, FERMT2, BTF3P11, ENPP2, SVEP1, GAS7, MATN2, ITGBL1, ACKR3, STC1, TBX3, SMIM29, ALDH1A3, EDIL3, PLXDC2, COL18A1, COL5A3, CRYAB, LAMB1, FOXC1, NPRL3, ATF3, SEMA5A, NEXN
